autosomal dominant nonsyndromic deafness 74
Danio rerio, Alliance of Genome Resources disease annotations

An autosomal dominant nonsyndromic deafness that has material basis in heterozygous mutation in the PDE1C gene on chromosome 7p14.3.

Identifier: DOID:0112165
Synonyms: autosomal dominant deafness 74; DFNA74; HEARING LOSS, AUTOSOMAL DOMINANT 74
Parent terms: is a autosomal dominant nonsyndromic deafness
Evidence codes: IEA electronic annotation

Associated genes (2):
- pde1ca (phosphodiesterase 1C, calmodulin-dependent a): implicated via orthology, IEA based on PDE1C (Hsa)
- pde1cb (phosphodiesterase 1C, calmodulin-dependent b): implicated via orthology, IEA based on PDE1C (Hsa)
